Organism: Homo sapiens
Source: Harmonizome dataset GeneSigDB Published Gene Signatures
Set type: PubMedID
Association: gene-PubMedID associations by PubMedID of publication reporting gene signature
Measurement: association by data aggregation

Genes (21):
SQLE INS-IGF2 PCSK6 NEK2 NPTX2 TOP2A DTL PRC1 KIF20A IL32 PMAIP1 MVK FGFR4 CDK1 STC1 MED8 ASPM PDE4B RRM2 SLC2A6 BARD1

Gene list: 17234769-Table2a
Study: PMID:17234769
Link: http://genesigdb.org/genesigdb/signaturedetail.jsp?signatureId=17234769-Table2a
